Gene list: PMC12263605-DataSheet1.pdf-257-IKZF3_IKZF3
Species: Homo sapiens
Database: Harmonizome dataset Rummagene Transcription Factor Associations 2026
Study: PMC12263605
Set type: transcription factor
Association: gene-transcription factor associations from automated text-mining of biomedical literature
Measurement: association by text-mining

Genes (40):
- SLC26A4 (solute carrier family 26 member 4)
- POU2AF1 (POU class 2 homeobox associating factor 1)
- HAVCR2 (hepatitis A virus cellular receptor 2)
- PHOX2B (paired like homeobox 2B)
- SLX4 (SLX4 structure-specific endonuclease subunit)
- EDNRA (endothelin receptor type A)
- IL12B (interleukin 12B)
- SEMA4D (semaphorin 4D)
- ABCC2 (ATP binding cassette subfamily C member 2)
- FANCM (FA complementation group M)
- LMNB1 (lamin B1)
- BCL10 (BCL10 immune signaling adaptor)
- TENM4 (teneurin transmembrane protein 4)
- SGCA (sarcoglycan alpha)
- FAAH (fatty acid amide hydrolase)
- PRKCD (protein kinase C delta)
- LMO1 (LIM domain only 1)
- PLN (phospholamban)
- DNM1L (dynamin 1L)
- PIEZO1 (piezo type mechanosensitive ion channel component 1 (Er blood group))
- UGT1A6 (UDP glucuronosyltransferase family 1 member A6)
- GCM2 (GCM transcription factor 2)
- FN1 (fibronectin 1)
- EGF (epidermal growth factor)
- FTL (ferritin light chain)
- CCR1 (C-C motif chemokine receptor 1)
- FLCN (folliculin)
- SLC34A1 (solute carrier family 34 member 1)
- EGR1 (early growth response 1)
- FGF10 (fibroblast growth factor 10)
- IL23A (interleukin 23 subunit alpha)
- LIN28B (lin-28 RNA binding posttranscriptional regulator B)
- GABRA3 (gamma-aminobutyric acid type A receptor subunit alpha3)
- CXCR4 (C-X-C motif chemokine receptor 4)
- KRT8 (keratin 8)
- PSTPIP1 (proline-serine-threonine phosphatase interacting protein 1)
- POLGARF (POLG alternative reading frame)
- PTGS1 (prostaglandin-endoperoxide synthase 1)
- CSF1 (colony stimulating factor 1)
- KCNQ1 (potassium voltage-gated channel subfamily Q member 1)
